Organism: Mus musculus
Source: miEAA, GO Annotations indirect mature

microRNAs (160):
mmu-let-7a-5p, mmu-let-7b-5p, mmu-let-7c-5p, mmu-let-7d-5p, mmu-let-7e-5p, mmu-let-7f-5p, mmu-let-7g-5p, mmu-let-7i-5p, mmu-miR-105, mmu-miR-1192, mmu-miR-1195, mmu-miR-1199-5p, mmu-miR-124-3p, mmu-miR-1251-5p, mmu-miR-125a-3p, mmu-miR-125a-5p, mmu-miR-125b-5p, mmu-miR-1264-3p, mmu-miR-128-3p, mmu-miR-129-5p, mmu-miR-133a-3p, mmu-miR-136-5p, mmu-miR-138-5p, mmu-miR-141-3p, mmu-miR-149-5p,
mmu-miR-15a-5p, mmu-miR-17-5p, mmu-miR-181a-5p, mmu-miR-181b-5p, mmu-miR-185-5p, mmu-miR-187-3p, mmu-miR-1896, mmu-miR-190a-5p, mmu-miR-1933-3p, mmu-miR-1943-5p, mmu-miR-1958, mmu-miR-1961, mmu-miR-1964-5p, mmu-miR-1983, mmu-miR-19b-3p, mmu-miR-1a-3p, mmu-miR-200a-3p, mmu-miR-202-3p, mmu-miR-203-3p, mmu-miR-204-5p, mmu-miR-212-5p, mmu-miR-22-3p, mmu-miR-223-3p, mmu-miR-24-3p, mmu-miR-26a-5p,
mmu-miR-290a-5p, mmu-miR-291a-3p, mmu-miR-292a-5p, mmu-miR-294-3p, mmu-miR-295-3p, mmu-miR-297a-5p, mmu-miR-297b-3p, mmu-miR-298-5p, mmu-miR-301b-3p, mmu-miR-302a-3p, mmu-miR-302b-3p, mmu-miR-302d-3p, mmu-miR-3057-3p, mmu-miR-3066-5p, mmu-miR-3067-5p, mmu-miR-3069-5p, mmu-miR-3070-2-3p, mmu-miR-3070-3p, mmu-miR-3078-5p, mmu-miR-3082-5p, mmu-miR-3084-3p, mmu-miR-3087-3p, mmu-miR-3089-5p, mmu-miR-30e-5p, mmu-miR-3105-3p,
mmu-miR-3106-5p, mmu-miR-3110-5p, mmu-miR-324-3p, mmu-miR-329-3p, mmu-miR-330-5p, mmu-miR-335-5p, mmu-miR-338-5p, mmu-miR-340-5p, mmu-miR-344d-3p, mmu-miR-344e-3p, mmu-miR-346-5p, mmu-miR-3471, mmu-miR-3473a, mmu-miR-3473d, mmu-miR-34a-5p, mmu-miR-34b-5p, mmu-miR-34c-5p, mmu-miR-351-5p, mmu-miR-362-3p, mmu-miR-362-5p, mmu-miR-363-5p, mmu-miR-377-3p, mmu-miR-384-3p, mmu-miR-3971, mmu-miR-410-3p,
mmu-miR-412-3p, mmu-miR-425-5p, mmu-miR-434-3p, mmu-miR-449a-5p, mmu-miR-449b, mmu-miR-449c-5p, mmu-miR-451a, mmu-miR-453, mmu-miR-463-3p, mmu-miR-466a-3p, mmu-miR-466d-3p, mmu-miR-466d-5p, mmu-miR-466e-3p, mmu-miR-466f-3p, mmu-miR-466h-3p, mmu-miR-466i-3p, mmu-miR-466i-5p, mmu-miR-466k, mmu-miR-466l-3p, mmu-miR-466l-5p, mmu-miR-466m-3p, mmu-miR-466n-3p, mmu-miR-466o-3p, mmu-miR-466q, mmu-miR-467f,
mmu-miR-467g, mmu-miR-495-3p, mmu-miR-5101, mmu-miR-5107-5p, mmu-miR-5114, mmu-miR-5119, mmu-miR-5125, mmu-miR-5134-5p, mmu-miR-5135, mmu-miR-541-5p, mmu-miR-546, mmu-miR-547-3p, mmu-miR-592-5p, mmu-miR-615-3p, mmu-miR-665-3p, mmu-miR-668-3p, mmu-miR-669c-3p, mmu-miR-669f-3p, mmu-miR-669m-3p, mmu-miR-669n, mmu-miR-674-5p, mmu-miR-679-5p, mmu-miR-684, mmu-miR-692, mmu-miR-694,
mmu-miR-703, mmu-miR-706, mmu-miR-709, mmu-miR-758-3p, mmu-miR-7b-5p, mmu-miR-804, mmu-miR-881-3p, mmu-miR-882, mmu-miR-9-5p, mmu-miR-98-5p

microRNA set: midbody (GO:0030496)
